Organism: Homo sapiens
Source: Harmonizome dataset GO Biological Process Annotations 2015
Set type: biological process

Genes (7):
- C5 (complement C5)
- C5AR2 (complement C5a receptor 2)
- CCL2 (C-C motif chemokine ligand 2)
- GREM1 (gremlin 1, DAN family BMP antagonist)
- MMP28 (matrix metallopeptidase 28)
- PADI2 (peptidyl arginine deiminase 2)
- SLIT2 (slit guidance ligand 2)

Set: negative regulation of leukocyte chemotaxis
Any process that stops, prevents, or reduces the frequency, rate, or extent of leukocyte chemotaxis. (Gene Ontology, GO_0002689)
Link: http://amigo.geneontology.org/amigo/term/GO:0002689
